microRNA: gga-miR-1797
Species: Gallus gallus
Database: miRDB v6.0
Method: targets predicted by MirTarget, scored from 50 to 100; a score above 80 is most likely real

Predicted targets, score 80 to 90 (61):
ACOX1, ADRA1A, ADRA1D, AMER3, B3GAT1, BTBD1, CD200, CHFR, CTNND2, CYP24A1, DIABLO, DPY19L3, DUSP3, E2F5, EPHB6, FBXL4, FGF6, FOXA1, GALNT15, GCG, GLIPR2, GNB1, HEY1, INPP4B, IPO9,
JADE3, KCTD5, KLHL31, KMT5A, LHX2, LPP, MARCHF4, MTHFD2, MURC, NOL4, NSF, NUDC, PAX5, PITPNA, RAB10L, RAPGEF2, RELL1, RFLNA, RNF2, RPRD1B, SCIN, SEMA5B, SLC19A3, SLC4A7, SSBP2,
STK17B, TCTEX1D2, TGIF1, TMEM125, TMEM97, TRIM2, TRIM55, USP30, VSTM2A, ZBTB21, ZC3H14

Predicted targets, score 90 to 100 (31):
UBE2B HMGCLL1 ZMYND11 ATP6V1C2 NPY6R LOC769000 MGLL MYNN CA5A ONECUT2 NR1H3 BMS1 BMT2 PDE7A MMP10 TM9SF3 RGS7BP NAALADL2 CEP112 TAFA1 LOC419080 PPP4R3B LRRC30 ELFN2 RBM12
CIMIP1 PPDPFL MANEA FAM210B SERTAD4 ITPKA

Transcript models since retired from RefSeq, score 80 or more (56):
- XM_015285323
- XM_015277749
- XM_015293258
- XM_015277751
- XM_015296148
- XM_015288007
- XM_015285328
- XM_015282619
- XM_015288338
- XM_015293256
- XM_015286920
- XM_015282610
- XM_015282382
- XM_015285324
- XM_015286917
- XM_015297928
- XM_015293482
- XM_015277753
- XM_015293471
- XM_015277707
- XM_015277708
- XM_015296184
- XM_015286919
- XM_015284901
- XM_015297926
- XM_015296158
- XM_015289832
- XM_015300047
- XM_004935188
- XM_015293473
- XM_015288333
- XM_015297923
- XM_015293257
- XM_015282263
- XM_015288961
- XM_015301124
- XM_015285326
- XM_015288006
- XM_015289393
- XM_015297927
- XM_015285322
- XM_015285321
- XM_015285327
- XM_015286916
- XM_015288343
- XM_015299764
- XM_015293255
- XM_004949811
- XM_015293476
- XM_015286918
- XM_015285325
- XM_015293747
- XM_015277054
- XM_015296174
- XM_015285272
- XM_015282383
